Arachidonic acid metabolism
Homo sapiens, miEAA, miRPathDB KEGG mature

microRNAs (1):
- hsa-miR-125b-5p
